MYLK4 human kinase ARCHS4 coexpression
Homo sapiens, Enrichr library ARCHS4 Kinases Coexp

Set type: genes whose expression correlates most with the named gene across public RNA-seq samples
Resource: http://amp.pharm.mssm.edu/archs4

Genes (299):
DUSP13B, PPDPFL, PTPRQ, KLHL30, SLN, CAP2, PFKFB1, SPTB, CAV3, KIF13A, COQ8A, AGBL1, SLC36A2, ITIH6, PRKAA2, JPH2, CMYA5, CLIC5, NEXN, CH17-472G23.4, ACTN2, AK1, MYO18B, PADI2, PPP1R1A,
SMPX, BTBD1, AMPD1, NXPE3, PPP1R3C, SPEG, MB, LDB3, FILIP1, COX6A2, MYH1, AC096949.1, PDLIM5, SH3BGR, SRL, ACTA1, SEMA6C, TMEM52, IP6K3, MACROD1, YBX3, TNNT1, RYR1, CHRNA10, TNNC2,
ANKRD39, KLHL31, MYOZ3, NPY6RP, ANKRD2, FHL3, COX7A1, ABLIM2, HSPB8, SGCD, CALML6, GPD1L, LMOD2, KCNS3, DMD, SYNPO2L, ASB2, CACNA1S, NOS1, XPO4, ASB14, CACNA2D1, ENO3, SSPN, LBX1,
GAMT, OPTN, RASA4, CASQ2, MYBPC1, DCAF6, KIF1C, ATP2A1, ATP1A2, FITM1, FBP2, JPH1, PROB1, ANO5, CKM, HJV, DDIT4L, CLCN1, TMEM182, PEBP4, NT5C1A, TTN, TNNT3, CORO6, ANK1,
SYNPO, ABCC9, MYH7, MYBPC2, KLHL40, KLHL33, PLPP7, ATP2A2, EGF, FEM1A, SGCA, PFKM, ZNF106, S100A1, ASB12, CLIP1, KBTBD13, PHKG1, PPP1R27, PLA2G4C, MYADML2, RP11-766F14.2, ALPK3, CA3, FILIP1L,
DUSP29, PDE4DIP, IDI2, TRIM72, AGL, MYLK2, TRIM63, MYL2, PRKAG3, KCNA7, ASB15, PPP1R3B, RBM24, FBXO32, PPP2R3A, SLC25A12, CYB5R1, UNC45B, SHISA4, CAND2, WI2-1896O14.1, PTP4A3, P2RX6, SYNPO2, KBTBD12,
MYL1, STBD1, MYL3, LMCD1, TMOD4, MYOZ1, ACHE, UCP3, NPHP1, DENND2C, PGM1, EPM2A, FHL1, SLC25A4, RP11-451G4.2, ABRA, DHRS7C, C10orf71, TRIM7, MYOM1, SYNM, FYCO1, UBR3, MYOM3, SMTNL2,
PLCD4, PHKA1, NMRK2, CACNB1, MYO18A, TCEA3, RTN2, ZYG11B, ASB10, DYRK1B, HRC, TMEM233, TCAP, FXYD1, AC013461.1, DUSP26, CSRP3, NEB, TPM2, LRRC30, EYA4, RHOBTB1, RYR3, PERM1, ATP1B4,
MYL11, XIRP2, SNTA1, ART1, ANKRD23, MLIP, TNNI1, KCNJ12, SMCO1, DUSP3, MYOZ2, LRRC14B, SGCG, NIPSNAP2, ACTN3, CLTCL1, USP13, MYOT, SVIL2P, PDLIM3, ASB4, TRDN, MUSTN1, HSPB2-C11orf52, NNT,
LMOD3, SMTNL1, ASB11, VGLL2, PGAM2, ADPRHL1, CTNNA3, FABP3, SYPL2, PRKG1, LRRC20, LRRC2, ASB5, BIN1, SVIL, RPL3L, TMEM38A, KLHL34, MSS51, MYH2, STYXL2, SLC20A2, PKIA, CFL2, LRRC39,
GYS1, TXLNB, MYPN, TNNC1, SMYD1, PHTF2, CASQ1, CKMT2, TNNI2, ADSS1, STAC3, CACNG1, TUBA8, POPDC3, ART3, TBX15, FLNC, COQ10A, KY, DEPTOR, KLHL41, DES, TACC2, PYGM, KLHL38,
PRSS42P, KCNJ11, XIRP1, PRKCQ, NRAP, FBXO40, APOBEC2, YIPF7, OBSCN, HHATL, MYOM2, PACSIN3, SCN4A, MYF6, FHIP1A, FSD2, COL4A3, RPL7P3, SAMD4A, DAPK2, CASTOR2, CAPN3, NDUFS1, TRIM54
